Transcription factor: ZNF385D (zinc finger protein 385D)
Species: Homo sapiens
Database: ChEA3 tissue library, urinary
Content: genes co-expressed with the factor in samples of this tissue

Co-expressed genes (300):
AC013444.1, OR14K1, VSTM1, OR4A11P, OR4A16, TVP23A, RP11-420O16.2, MS4A13, RP11-747E23.1, MRPL50P1, BRDTP1, OR2M1P, SRSF1P1, TGIF2LX, RP1-57E3.1, VSX1, E2F6P4, RBMS3, ANKRD30BP1, OR2M4, MRPS36P5, PES1P1, DDX43, AL132640.1, OR2T32P,
CYP20A1, DZIP3, RAC1P9, CNST, HDGFL1, AC004980.9, ZEB2, PYHIN1, SCML4, QTMAN, KCNN3, OR2AK2, OR2L13, OR7A5, RBM48P1, HSPBAP1, CFAP221, SLAMF1, GABRB2, DYDC2, CLK3P2, RP5-1052I5.2, MAP3K13, GABRA4, SENP7,
PRG4, RP11-361F19.1, NRXN1, TACR1, LCN1, GEM, TMEM158, RP11-421K23.1, AC010733.5, SULT1C5P, SDCCAG8, RP11-484L7.1, ZEB1, ZNF660, AC004076.7, RPS6P8, PATE2, NAP1L5, GCSAML, SPEF2, RPL5P4, RP11-407P18.1, P2RY13, NFIA, SDR42E1P5,
DNAH6, DDX39BP2, GYPE, NUDT6, LHCGR, RP11-440D17.6, CC2D2A, AC008565.1, VENTXP7, OR2L1P, SCN7A, MTHFD2L, AC079807.3, MDH1B, CPA3, CHIAP2, PID1, FABP2, P2RY14, STAM2, CD200, EBF1, DNAH7, FAM133A, SPRY1,
CLIC2, MTCYBP9, AMN1, ITK, MTRNR2L7, WBP1LP10, RPL7L1P10, FAM169BP, PDE3A, NTRK3, OR2M3, FRMD4B, RPS26P21, CCR5, AC009237.16, FCRL3, RBM43, PARP11, GAB1, SELP, AXDND1, RPS4XP5, RP11-629F19.1, CLLU1, TESPA1,
FCRL1, ANGPTL1, SLAMF6, DNAI4, ARHGEF9, OR7E99P, PARD3B, FOXP1, FAM177B, TPM4P1, DRC11, TIGIT, CTLA4, C1QTNF7, RP11-417J1.3, TMCO5A, CDKL3, ZBTB20, EPS15P1, PATE4, RP11-340I6.11, SCD5, UBE2D3P4, KCNT2, CSMD2,
RP11-402K9.1, RP11-272L13.4, DNAJC19P5, RP11-301G23.1, OR10AE1P, DHFR2, DRD5P1, CD1C, KANSL1L, CCDC148, RSBN1, PRDM5, FLACC1, RFTN2, OPRM1, CDC14A, EBLN2, SAMD3, MTCO1P1, AC093826.1, ATXN7, ABCG5, OR51B4, ADAMTS4, THAP2,
CORIN, GAB3, TRABD2A, PPIG, RGR, CATSPERT, NEK10, FAM90A27P, CCDC149, HTR3B, CTSG, B3GALT2, AC009238.8, CCNI, AC009977.1, AC098614.2, RP11-17P16.2, MMAA, REST, RP11-638I8.1, PTPN22, RP11-9J18.1, ATP5F1AP10, CDC73, RP11-305F5.2,
CFAP65, ZNF148, AP000705.8, TNIP3, FYB2, BMPR1B, USH2A, CCDC30, INSL4, CLEC2D, KRCC1, LPAL2, SUCLG2P4, RP11-358D17.1, SPARCL1, RPS15AP10, RP1L1, UFM1, RGS13, KMT2E, CBLB, RCSD1, MTRNR2L12, NEGR1, RP1-161N10.1,
DNAH12, ABI3BP, STC1, DNM3, NPHP1, CCDC191, ZNF585A, ANO3, MOSPD2, GRAP2, SPATA6, CYTIP, RP11-526D8.7, RP11-766F14.2, DDR2, FPGT-TNNI3K, HPGDS, ZDHHC15, IGHVII-44-3, BTBD19, CCDC141, CD28, UTS2B, BCL2A1, PPBPP2,
MTCO3P39, ANKRD45, CTBS, SLFN12L, ADAMTS9, RPL36AP15, TRPM8, PRORY, TMEM35B, JMJD1C, PATL2, RGS2, TAPT1, MAGI2, SLC35A5, TRAT1, CD1E, RP11-678L1.1, IL18RAP, GAS7, DTHD1, RPS20P15, LRRC2, VNN3P, CIRSR,
RP5-1198O20.5, SLC38A11, ENAM, RP5-1073F15.1, UGT8, NDST3, AC104304.4, ZNF542P, BBIP1, AC018892.3, CSMD3, RP11-460G11.2, ACKR4, SPATA4, ARHGAP15, CRBN, MAS1, RP11-586E1.1, AC016577.1, WDR64, IMPG2, GRM7, TCF4, OR7E117P, TNR
